Gene list: psychosis
Species: Homo sapiens
Database: Harmonizome dataset GAD Gene-Disease Associations
Description: A disorder characterized by personality change, impaired functioning, and loss of touch with reality. It may be a manifestation of schizophrenia, bipolar disorder or brain tumor. (Experimental Factor Ontology, EFO_0005407)
Set type: disease
Association: gene-disease associations curated from genetic association studies
Measurement: genetic association by data aggregation from genome-wide association and other genetic association studies

Genes (12):
- BDNF (brain derived neurotrophic factor)
- COMT (catechol-O-methyltransferase)
- DISC1 (DISC1 scaffold protein)
- DRD1 (dopamine receptor D1)
- DRD3 (dopamine receptor D3)
- DRD4 (dopamine receptor D4)
- KCNN3 (potassium calcium-activated channel subfamily N member 3)
- SLC6A3 (solute carrier family 6 member 3)
- SLC6A4 (solute carrier family 6 member 4)
- TGIF1 (TGFB induced factor homeobox 1)
- TPH1 (tryptophan hydroxylase 1)
- ZNF804A (zinc finger protein 804A)
